# superficial stratum of r3BM

Organism: Mus musculus (genes given as human orthologs)
Source: Harmonizome dataset Allen Brain Atlas Adult Mouse Brain Tissue Gene Expression Profiles
Set type: tissue
Association: gene-tissue associations by differential expression of gene across tissues
Measurement: gene expression by in situ hybridization

High expression (740):
NDUFB9, SEMA3E, CLCA2, SIPA1L2, LRP11, INA, SRGAP3, BRMS1L, SDHA, CDH23, RNF208, MAPK8IP2, ATP1B1, SPP1, GFOD1, THY1, FABP3, IRX2, PPP2R5B, FGFR1, CCDC124, TLE5, CARMIL2, IRX1, ARMH4,
HSD17B7, COX4I1, TOR1AIP2, COX14, TUFM, SLC25A3, ST3GAL1, CCNH, CRHR1, OSBPL5, CYCS, GLS, DEPTOR, ABHD6, NAPB, CABP7, SERPINA1, ATP6V0A1, MRPL45, ATP5IF1, TSFM, VGF, SDCBP, MGAT5, ITGB5,
ACRBP, RAB30, GLCCI1, KLHDC3, ST6GALNAC4, CLTC, P2RX2, LDLRAP1, CDK14, PAICS, CISH, KLHL42, PCMTD1, VPS52, KIF5A, CRTAC1, ELMO1, RPGRIP1L, SCN1B, ATP6V1A, LYNX1, CHRM2, TSSK4, NEFL, PPP4R1,
ARHGEF10L, MNS1, CS, ATP6V1B2, GPR132, RGS6, MRPL48, GMPS, HSPA4, PFKFB2, PAK1, GOT1, AGAP3, PKNOX1, VPS37A, MAP3K9, EFR3A, EFR3B, WDTC1, SPMIP9, RABEPK, LONP1, FIS1, OXGR1, NAP1L2,
TRAPPC2, ALLC, RNF152, FAM163A, GLP1R, FOXRED2, RTN2, USP48, IDH3A, ADAMTS2, APBA1, TMEM184B, DNAJA2, PACSIN1, MCM3, ETV6, LAMA1, ANXA4, TMED4, MYOM3, EFNB1, INTS1, CNTNAP4, GARS1, SERPINB8,
PLEKHF2, CAB39, PLGRKT, KCNC4, SHCBP1, NRSN1, PDHB, BLOC1S4, PNPO, SLC36A4, TMEM50B, SUCLG1, TAS2R7, PHLDA1, ARL4C, DIXDC1, PDE8A, SLC27A4, CSDC2, CEP170B, TMCC2, CSNK2B, ZHX1, UQCRC1, STK11IP,
CACNG1, TTC9, TMX2, NEU2, CCDC127, PIK3R4, MBNL2, TAS1R1, MAPK13, MAPK9, MRPL43, ALDH16A1, GPRC5B, SYNJ1, ARMCX1, BCAS3, NCAPH2, A1BG, MAP1A, ATP6V1E1, COX5A, GGACT, ACO2, PANX2, WDR72,
ZNF521, EPHB3, BRSK1, NRIP2, BRI3BP, MARK4, SNAP91, CHCHD3, BEND5, FSTL1, STK39, TNN, KANK4, SCYL1, IDH1, SYTL4, TOP3B, MDGA1, SOWAHB, OSBPL6, CSNK1G2, HECW1, GNAT2, PFKM, HMGA1,
UBL5, DLL1, TCF12, COTL1, SLC20A1, OLFM1, CDK16, PTCHD1, RARS1, HGD, RASGEF1B, FIBIN, POP5, ADRA2A, PEX5, FEZ2, EMC9, ILRUN, NIPSNAP2, MED27, ELMO3, EIF3I, KERA, C1orf74, MCM2,
SERINC3, PPCDC, MFSD2B, C10orf88, GYS1, UBE2V1, MYO1F, SEMA6D, MAP1LC3B, HELQ, CREBZF, FBXO9, A1CF, INTS3, ATP5PD, RAF1, SLC2A6, CIB3, EMILIN2, C11orf87, SOCS5, ATP5PF, GRHL2, AIG1, CDK2AP1,
NDUFA5, ZNF764, NAPG, ZNF106, AGFG2, PRKCB, ALMS1, GPR137, PEX14, ALG9, GPATCH8, AARSD1, IL11RA, PLD1, GDAP1L1, ASCC2, TAX1BP1, YPEL4, SCG3, XXYLT1, IQCJ, SNRPD2, WFDC1, NDRG3, MRPL35,
DNAJC5G, ANXA5, POLE3, ST3GAL3, PAFAH1B1, PABPC5, CLRN3, LRSAM1, TMEM9B, MAB21L3, BPIFB1, TEX11, NKAIN1, RNPS1, HIF3A, COL27A1, MYO1C, PCDHB16, CHD2, B3GAT3, CATSPERG, ERMP1, PDPK1, SRXN1, ALX3,
ASB12, USP16, ABCF2, TSLIG3C, TRNP1, CYC1, ZMAT5, ROPN1L, ARHGAP17, PCBP3, AGAP1, RORC, SEPTIN5, MKRN3, EMC6, DNLZ, DPP8, DND1, FH, RASGRF1, SEC16B, PCP4, NOX4, SYNJ2, HAPLN4,
ADSS1, LMNA, CHRNE, RPL37, NAB1, ABCA7, RNF115, RHOV, CRIP3, PACSIN2, AHNAK, BCL2L2, ACTN4, NFAT5, FUNDC2, DAPL1, SPTB, FLNB, DNAJC15, CHAF1A, CAPN1, MYO1A, YTHDF2, SLC19A1, RBM11,
EIF2B4, TCF19, TARS1, STMN3, MPP4, HOGA1, BRCA2, SRBD1, CTIF, GRHPR, UTF1, SPTLC3, MAP3K10, BCAN, TSEN34, RPL22, AMPH, GALNT16, EIPR1, SLC6A12, BCKDK, GMPPA, MPDZ, SHROOM1, KARS1,
SIRT5, CPE, MARCHF2, SPNS2, TRAPPC5, ATP5PB, SPTAN1, WNT3, DYNLRB1, RINT1, EZH1, CSNK1E, NARS1, GHRHR, CIAO1, UBASH3B, CMKLR2, MMP23B, NVL, SDC3, XRCC2, GADD45A, DHRS1, CAPNS1, ENAH,
EIF4A3, DCAF10, POU2AF3, ABRA, KMT5C, ST8SIA5, PATZ1, PGAM1, TAGLN3, PRR5, NUP54, ESRRG, VSTM4, FASTKD4, MCRIP1, MACO1, ITPKC, GTF3C2, RAB29, TOM1L2, P3H1, ANXA11, PHF20, FCF1, COX7B,
NUP210, DES, TCEA3, PDCD6, DNAAF2, PDGFRL, LPXN, AKAP10, COL18A1, TUBGCP6, STARD5, UBASH3A, CPA1, TTC3, C19orf53, OMA1, COL9A1, REXO2, PLG, DHRS11, CSRNP1, GRIK1, SLC7A5, NEURL1, PICALM,
NUDT1, TAF13, FARS2, LIPH, B3GNT8, EMD, CDH7, IMPG1, NCOR2, NAA10, COQ7, STXBP5L, RLN1, NDST4, SPCS1, DPYSL4, RYK, COQ5, SLC30A4, RND2, SLC25A5, WDR25, BUB3, ELOC, EXOC1,
NDUFAF1, CPXM2, PHLDB2, CDC20, MICU2, ABRAXAS2, PPM1E, ZDHHC21, SPATA7, PHACTR3, CYP11A1, HOXA4, VPS37C, GPBAR1, RAMAC, FGG, BEND6, CD164L2, IGFBP5, ANKEF1, PAK1IP1, ADORA1, CORO1C, BBS5, KDM4B,
PRSS56, SEPTIN3, GHITM, ZNF410, FOXD4, EGF, GASK1A, DPH7, FBXO31, DCTN3, SMC2, PPA2, MRPS18B, ARMCX2, CCT3, LPCAT1, ABCC12, LDB2, PLA1A, ELOF1, ADAM23, STEAP3, VSNL1, FIBP, PHB2,
GFPT2, STXBP1, EFHD2, FBXO32, CCDC71L, SAYSD1, APBB3, DYNC1I1, CASP2, NOP9, CKAP5, PRDM9, KCNJ6, NDUFS1, OTOR, BET1, NFYC, PPOX, FANCB, USP39, TNRC6A, FOLR2, SLA2, GGCT, BACC1,
CD46, NDOR1, NMRK1, CENPQ, BTD, AP3S2, TONSL, BABAM1, SV2B, AURKB, APBB2, IGSF21, CFAP68, USE1, THUMPD1, AMACR, DIP2C, REEP3, PGGHG, ALKBH3, NFATC1, KIF18A, KIFAP3, PSMG3, WFDC8,
SNRNP48, PSMD14, NAA60, ACADS, CLDN8, PDCD1, CTTN, GGN, ANKRD35, YWHAH, INSL5, UTRN, SLC12A3, PGLYRP2, C2orf42, CBX3, RPS7, NINJ2, PRXL2B, TMEM161B, SWSAP1, PLA2G2C, CDC34, MPND, GRN,
NANOG, FBN2, POLD2, E2F6, TAF4, COPS6, SLC27A3, RFC4, GLE1, QPRT, DOHH, SMS, STX1B, MYH10, LRRC66, AAMDC, AUH, SULT1C3, TFPI, PPP1R3D, CSTB, YIPF7, NAA80, CNBD2, PNPLA2,
HHAT, FBXO8, CLEC12A, HCAR2, ARRDC1, METTL18, TNNI3, VAPA, CALR3, CAMK2D, SLC5A1, AK4, APOBEC3B, MROH7, ATP5PO, EIF2AK1, VDAC3, ARMC8, AIFM3, ELL3, DNAJC6, LRRC34, CDCA7, C3orf52, CARS1,
DHRS7, PBK, IL22RA1, EDEM1, LIAS, SPSB1, KYAT1, PCDHA12, YES1, NGDN, STARD10, PLA2G4A, PPM1N, MLST8, MPDU1, ARR3, OASL, SH3BGRL3, RAB2A, MAB21L2, SNX5, RFX7, PLPP4, TLE2, KATNBL1,
PUSL1, OR6N1, ZFYVE19, STK3, PRPF19, ZDHHC19, BRWD1, TOR1A, WDR74, TBXAS1, CCDC8, PHOSPHO2, MSTO1, CETN3, MIA2, COQ9, EXOSC3, DEPDC7, FKBP3, SCARB1, MED19, SLC8A3, GFRA4, SGCG, PPP4C,
KLHDC8B, BBC3, ELF4, ZNF384, ORMDL3, ACTR10, CAPZA1, CRBN, SOCS2, GPC1, ZC3H12D, ANKRD24, KLK3, NPDC1, SELENOV, MFSD6, TBC1D8B, HOXB5, PFN2, HOXB13, APOC2, EMP3, HNRNPF, KLHDC8A, NUDCD2,
PHKB, HGSNAT, NR1H4, ATM, SUPT16H, STAT1, SH2D7, KLC2, HECTD2, RIOK1, SERPINB4, MIOX, LURAP1, HDAC4, TMLHE

Low expression (832):
IL1RAP, CDH19, CUX2, SRSF7, MROH9, PLPP5, SYNE4, C1orf146, HMCN1, GPBP1, FAM228B, GNAI1, AP1S2, HUS1B, GEMIN8, VWC2, MAN1A1, ZNF408, ATF1, SRA1, JADE3, RAB3C, DRP2, SEPTIN9, MSRB3,
SIRPA, CNTN5, CLSTN2, CAMK1, PLXDC2, QTRT1, GPN1, CTBP2, FDXACB1, TTLL8, PBLD, RO60, PWWP3B, GRIA1, NR4A3, BRINP2, PGM2L1, MAP3K14, CPNE4, UBXN2B, APEX1, FXN, ASIC2, GAS7, RUMY1,
LRATD1, GAD1, CALB1, SCUBE2, PHAX, ADAM21, TNMD, RGR, ANTXRL, CCDC80, STAG3, TEKT5, TMOD1, DDAH1, MED9, LTBR, GKN1, JHY, ARHGEF11, ZIC3, SFMBT2, SAMD14, GRID2, SCUBE1, FCGR1A,
PHC3, SLITRK4, NECAB3, QTRT2, GPRASP1, MMP25, SHANK2, TSNAXIP1, CDH4, ATP6V1C1, HEXA, LRRC36, MRAS, PSME2, DNAAF3, HNRNPM, PNISR, DYNLT1, ECRG4, DRC5, TMEM11, S100A13, SERPINB7, LILRA5, ZNF335,
RGL2, KREMEN2, PTPRK, SLC15A5, SLITRK1, LEPR, BAG4, ARHGAP20, SECISBP2, SUSD4, GRIA2, ST6GALNAC2, CA11, KCNK5, PFKFB4, ZNF365, RUNDC3B, RMDN3, RBPMS, GRM1, SLC41A1, DLG2, CNBP, TET1, GABRG2,
FSTL4, RCAN1, PPFIBP1, ZNF580, SHISA7, C2CD4C, PGM5, PXDN, ZMYM6, CFAP184, HSDL1, CYTH3, RTL3, CBL, ODF1, SQLE, BMPER, RPS16, SLC32A1, GABBR1, PPP6R1, ZDHHC17, RAB39B, PKP2, CELF5,
EDEM3, GPR162, SHLD2, UBTD1, FAM120A, ZMYND10, NSUN7, PCGF5, PCDHGB1, PCDH20, GDPD1, RPS4Y1, TUB, ASTN2, PHACTR2, THSD7A, GSTM2, KIF3A, GAD2, PSMD11, DNAH10, PRSS46P, ATXN3, INF2, HNRNPA2B1,
RIMS3, ZNF592, MAN2A2, SERTAD1, FRRS1L, SYT14, RPS18, SESN3, KCNS3, INIP, CALHM6, IL7R, GALNT13, SGMS1, DTX3, PHF3, RASEF, DCTN2, ADAM12, PPP1R16B, IGFBPL1, GRID1, ADCY2, KANSL3, KRT75,
BRD10, SHISAL1, CTNND2, CNTN4, MMP16, NSMCE3, PRKCG, COG7, TRIM55, ATP8A1, PCDHGA9, TMEM8B, ALK, MICAL2, DKK3, NLGN2, LYPD1, GALK2, SPHKAP, SLC25A14, ACAP3, MTCH1, ASIC1, RDH11, CUEDC1,
ZFP92, DUSP9, TET3, SLC43A3, NFE2, ADAMTS13, ORMDL2, KHDRBS2, CCK, DZIP1L, ACTN1, TOX, GPSM1, BCOR, CTNNB1, COCH, PDS5B, WDR59, DYNLRB2, GAP43, MRPL38, OAS3, FXYD6, FOXP4, ST8SIA2,
PRRG2, CTSG, UBR1, RDM1, MYSM1, PLA2G4D, LARGE1, VWA5B1, SORT1, PAWR, CACNG8, CDIN1, VRK1, STK32C, LYG2, OARD1, NOG, FAM174A, PDS5A, PCDHGA4, CGREF1, ZDHHC1, SSX2IP, OPN1SW, ARHGEF17,
OGFRL1, KIF26A, SAXO2, PTER, TMEM91, CHCHD2, ANGEL1, EYA2, KHNYN, MPP2, RGS2, ANKS1A, PCDHGA5, ECSIT, PANX1, AJAP1, LIMD2, DNAI1, MSC, DLGAP2, TCERG1L, GNPTAB, NAAA, ATL2, GDF11,
WWC2, LIAT1, TRHDE, GSTCD, POMGNT2, PCYOX1, MYCL, NUDT11, NME1, ZC3H3, REV3L, GIMAP1-GIMAP5, HTR7, KCNB2, RPH3A, MRTFA, CSRNP3, TMEM163, APBB1IP, SLC19A3, ELFN1, NECAB1, SEZ6L, ZNF664, PENK,
GPR12, ID4, CRTC1, PTPRG, FBXO47, CADPS2, TMIE, INPP4B, AASDH, MINDY4, CCER1, PCGF2, RCN1, KIRREL1, GSTM1, KIAA0232, IQCE, FABP2, HRH3, WIPF2, TMEM63C, TBX4, FKBP5, XAF1, GABRA3,
CLMN, BEND7, B9D1, FCAMR, ESYT3, SLC26A9, PPP4R2, ENDOG, EIF2A, CFAP96, DGKH, TEN1, ODAD2, ERO1B, ATP2B4, DDOST, TRPC3, KLRG2, AFAP1, ARHGAP44, H2BC17, INPP5D, NR2F1, TRERF1, AMDHD1,
PCID2, SOX2, GPR176, MTDH, SEMA6C, CRYBG1, TMTC1, TMEM42, BMP2K, GSTK1, CRY1, EPB41L4B, ANKRD26, NWD1, TRIM40, NEK4, FGFRL1, TEX56P, PPP1R3G, LPCAT2, HAAO, CDK12, PABPN1L, POR, DLC1,
PTPN9, TMEM215, MAGI3, LYPD6, NELL1, ASTN1, RWDD2A, ADGRL3, PIGA, MTIF3, BRINP1, OOEP, CROCC, RAPH1, NPTX1, LOC728392, GNB4, PLAC8L1, KIF16B, TRMT44, TM4SF1, INSYN2A, ACVR1B, SF3B1, NAGK,
ZNF219, DHTKD1, ADCK2, FXR2, NPVF, ARHGAP26, FAM185A, RAB8B, DNAAF19, SYNGAP1, POU3F4, GLMN, PHF10, DNAH12, PTP4A2, CCDC73, GSE1, MBD3, CALML5, GAL3ST2, GMEB2, SPOCK3, AKIRIN1, SREBF2, LALBA,
STK35, IER5L, USF1, PCDHGC4, CHD1, GLOD5, AKAP7, CENPI, KCNS2, CACNA1S, XAB2, FBXO22, TNFAIP6, PDAP1, C11orf91, ELP6, TBC1D22B, TBCCD1, RCCD1, H2AC15, FAM114A2, CIDEA, GPC5, MAFB, LRIG3,
LGALS4, TMEM213, PEA15, RPS20, TRIM65, FYRD1, ARHGAP33, INSM1, GNS, TAMM41, SRCAP, C3orf70, GALNT14, SLITRK3, HBEGF, GFOD2, FXYD7, UBTF, SLC12A5, ST8SIA4, CFAP53, LRRTM4, RALGDS, WSCD2, ADRA1A,
PLCB1, SYNGR1, GRM7, GFRA2, FSTL5, IFT57, DPM1, C1orf210, ZNF483, GALNTL6, OPTC, NEU3, H2AC4, CDH13, TNFRSF18, MGAT4A, CLIC1, CDCA2, MGA, FADS2, ATP6V1G3, RBM34, NANOS1, TRIM60, GGA2,
TRMT13, MYBPC3, WASF3, PRPF40B, LINGO3, CEP295NL, ARV1, ELOVL7, ING4, GPD2, SLC5A7, CHST11, MET, SYNPR, OPHN1, RNF217, MOCOS, FUT9, JPH1, TNC, DPP10, RAI2, HEY2, COL23A1, STAC,
GADD45G, DOT1L, SPHK2, CSDE1, RNF103, KCNA6, NPC2, IL9R, TTC28, ZNF512B, KLHL30, TRIM44, SNX18, SNUPN, TAS2R31, SERTAD3, OGFOD1, ZFP41, EGR2, TRAPPC1, GFER, MYO7A, PSD2, MAN2B1, AFF1,
NEO1, ZC3H14, NOP14, HPCA, PRAG1, EVI5, STK17B, PFKFB1, CHMP6, DNM1, AK7, BPNT2, SH3PXD2B, INSC, PCDHGB4, COL4A1, OR14J1, CYP8B1, HOMER3, DNAAF9, NUDT19, RASL11A, FOXN4, PFKL, POLA2,
ZNF32, BNC2, POLR1F, GPR17, LASP1, WNK4, LRFN2, DHRS7B, HSPBAP1, RALYL, TWIST1, CNPPD1, RGS13, MCL1, ADCY5, CCDC175, TXNDC15, UGT1A1, PPP3R2, RBP2, MAGI2, STYXL2, NPY2R, CIT, ITGB8,
RGS9, RAB38, CBLN2, PRRG3, ZNF729, TREM2, ZBTB46, NALF1, HEXB, CACNA1G, NAA50, FBXL5, ZDHHC2, DDX60, UBE2E1, TTC4, TTPAL, GRIK2, MTR, SPZ1, NEK6, KRT24, TERF2, PPP1R11, GMNC,
MGRN1, EMX2, NINJ1, HTR1B, HES2, DUOX1, PARD3B, BRD9, ORAI2, ANKRD45, TXNDC2, SCAI, CCDC148, USP30, DEFB116, ANKRD42, PTPRE, PCDHGA12, DDHD2, PCDHA13, RPRM, NEK3, AP4S1, SPA17, HEATR3,
CCDC12, MAB21L4, GPR161, ADAM2, FBXL9P, MNMIP1, STC2, RPS6, FOXR1, REEP2, DNAI3, CEP192, CUL9, SGCZ, ARF4, PISD, BICDL1, ECD, PEX2, TMEM38A, MCAT, COA5, GORASP1, ARHGEF28, AR,
NDC80, CDH2, NHS, CNKSR1, TWNK, RNH1, VPS37D, NTRK3, SLC37A1, VIP, HEXD, RASGEF1A, GRM3, ADAM7, SNAPC5, WDR44, IL4R, CRELD2, CELF3, CA7, KLF10, P4HA1, SULF1, COL25A1, CDK5,
ANKMY1, MEIG1, LTV1, CSMD3, RXFP2, MAN2C1, TMEM201, MOS, OXT, WDFY1, TMEM238, ENTREP2, SACK1A, PNCK, FCER1A, SLC16A2, SFPQ, PLEKHG4, ZNF526, CHRNA7, LOC100652824, WDR54, GPATCH2, TYW1, NT5C1A,
CBLN1, RFC1, SLC46A1, LAMC1, POLM, CDC40, GNA12, UBE2C, MCPH1, DDX18, SLC35E1, ELMO2, SFRP5, MYBPC1, RMP64, PRSS27, CDK8, MTMR4, ADAM18, RAB26, NUMB, LYPD5, ASAH1, EIF4E, CNOT2,
LOC730159, CACNA1H, LIPK, APOH, ASIC4, TNRC18, MPEG1, SPATS2L, ZPBP, CXCR5, VASN, FAM151B, RAB4A, NECTIN4, CAVIN1, RTN4RL2, JSRP1, CLEC12B, KCTD13, RPP25, RAB3A, CHID1, SORCS3, ESR1, DLX6,
PIKFYVE, TAFA2, RNF133, HMGCR, TM9SF2, TOPORS, PLXNA1, RAP1GAP2, CACNB1, DSG2, RAPGEF2, AP1M2, MLLT6, RAB9B, KIF24, CETN1, FSIP1, S100A1, STK38, CCDC82, USP27X, ZNF672, WNT5B, PTPRT, FRAT2,
E2F5, CERS6, LRRFIP1, DIMT1, LRRTM3, CIITA, NEMP2
